split hand-foot malformation 1
Mus musculus, Rat Genome Database disease ontology annotations

A split-hand/foot malformation that has material basis in contiguous gene mutations caused by deletion, duplication, or rearrangement of chromosome 7q21.3 involving the DSS1, DLX5, and DLX6 genes and possible regulatory elements in the region.

Identifier: DOID:0090021
Synonyms: DLX6-RELATED CONDITION; SHFD1; SHFM1; SHSF1; split-hand/foot malformation 1 with or without deafness; split hand foot deformity 1
Parent terms: is a autosomal dominant disease; is a split hand-foot malformation
Evidence codes: IAGP association of genotype and phenotype; ISO sequence orthology

Genes annotated directly (2):
- Dlx5 (distal-less homeobox 5): IAGP from MouseDO; ISO from OMIM; ISO from ClinVar PMID:25741868
- Dlx6 (distal-less homeobox 6): IAGP from MouseDO
